GO0055009 atrial cardiac muscle tissue morphogenesis
Mus musculus, miEAA, miRWalk GO mature

microRNAs (3):
mmu-miR-181a-5p mmu-miR-124-3p mmu-miR-1a-3p
